GO term: centriole assembly
Species: Bos taurus
Database: Gene Ontology annotations
Description: A cellular process that results in the assembly of one or more centrioles.
Identifier: GO:0098534
Parent terms: is a microtubule organizing center organization; is a membraneless organelle assembly
Child terms with annotated genes: centriole replication (21); de novo centriole assembly (4)
Aspect: biological process
Evidence codes: IEA electronic annotation; ISS sequence or structural similarity

Genes annotated directly (5):
- CCDC61 (coiled-coil domain containing 61): involved in, IEA
- CEP85 (centrosomal protein 85): involved in, IEA
- MCIDAS (multiciliate differentiation and DNA synthesis associated cell cycle protein): involved in, ISS
- NUP62 (nucleoporin 62): involved in, IEA
- RBM14 (RNA binding motif protein 14): involved in, IEA; ISS

Further genes annotated to more specific terms (21):
CCP110 CDC20B CETN2 PLK4 DEUP1 POC1B CEP63 RTTN CEP295 C2CD3 KIAA0753 CETN1 CEP72 WDR62 CEP152 CPAP CNTROB SASS6 POC5 CEP135 CEP44
